GO1900116 extracellular negative regulation of signal transduction
Homo sapiens, miEAA, miRWalk GO mature

microRNAs (10):
hsa-miR-1-3p hsa-miR-124-3p hsa-miR-142-3p hsa-miR-148b-3p hsa-miR-26b-5p hsa-miR-29a-3p hsa-miR-31-5p hsa-miR-335-5p hsa-miR-615-3p hsa-miR-92a-3p
